GO term: glucuronoside transmembrane transporter activity
Species: Mus musculus
Database: Gene Ontology annotations
Description: Enables the transfer of a glucuronosides from one side of a membrane to the other. Glucuronosides are any compound formed by combination of glycosidic linkage of a hydroxy compound (e.g. an alcohol or a saccharide) with the anomeric carbon atom of glucuronate.
Identifier: GO:0015164
Synonyms: glucuronide transporter activity
Parent terms: is a carbohydrate derivative transmembrane transporter activity
Aspect: molecular function
Evidence codes: IEA electronic annotation; ISO sequence orthology

Genes annotated directly (1):
- Abcc3 (ATP-binding cassette, sub-family C member 3): enables, IEA; ISO
